Organism: Homo sapiens
Source: miEAA, miRPathDB GO Biological process mature

microRNAs (1):
- hsa-miR-155-5p

microRNA set: RNA import into mitochondrion
